# nitric oxide transmembrane transporter activity

Organism: Canis lupus familiaris
Source: Gene Ontology annotations
Aspect: molecular function
Evidence codes: IEA electronic annotation; ISS sequence or structural similarity

Enables the transfer of nitric oxide, nitrogen monoxide, from one side of a membrane to the other.

Genes annotated directly (1):
- AQP1 (aquaporin 1): enables, ISS; IEA

Identifier: GO:0030184
Parent terms: is a transmembrane transporter activity
